Disease: Metastasis from malignant tumor of prostate
Species: Homo sapiens
Database: DisGeNET, all sources
UMLS: C1282496
Class: Neoplastic Process

Score 0.1 to 0.3 (3):
KLK3, AR, FOLH1

Score below 0.1, mostly text-mined (339):
EZH2, PLAG1, PROS1, NPEPPS, PSAT1, IL6, EGFR, TP53, PSCA, AKT1, CAV1, ERG, IGF1, PIK3CA, PIK3CB, PIK3CD, PIK3CG, PARP1, BRCA1, CD44, COL11A2, ERBB2, HMGB1, HSPG2, CXCL8,
PTEN, SRD5A2, TMPRSS2, TNF, CXCR4, MTA1, MIR141, MIR203A, ACP3, ADRB2, ALB, BMP6, BRCA2, CASP3, CYP19A1, DIO3, DPP4, EDN1, ESR2, GNRH1, HIF1A, HSP90AA1, IL1B, KRT13, MMP9,
MTRR, MUC1, MYC, NOTCH1, TNFRSF11B, PEBP1, SPARC, SRD5A1, TGFB1, TRAF2, WNT5A, DLK1, TRAF4, AGR2, AMACR, CD274, SLC28A3, PAQR7, MIR145, MIR204, AHR, CRYBG1, BIN1, ANXA2, ASAH1,
ATM, BACH1, BGLAP, BLM, BMI1, BMP7, BSG, RUNX2, CD63, CDK2, CDK5, CDKN1A, CDKN2A, CCR5, KLF6, CLDN4, CLDN3, CRP, CSE1L, CTBP1, CTNNB1, CTNND1, CYP1B1, CYP17A1, DPEP1,
DRD2, ECE1, EDNRA, EEF1A1, EGF, ERCC1, ESR1, ETV4, F3, FGF2, FGFR2, FLT3LG, FMOD, FN1, FOSB, GAS6, GATA2, NR3C1, GSK3B, MSH6, GTF2H1, HGF, HPN, HSD3B1, HSPA5,
HSPB1, HSPB2, ICA1, ICAM1, IFI27, IL2, IL6R, IL11, TNFRSF9, IRF1, JAK1, CD82, TNPO1, KRAS, LCK, LIF, EPCAM, MCM7, MAP3K5, MET, MIP, MMP1, MMP2, MMP14, MSMB,
MSR1, MYO1C, MYO1E, NUCLEOLIN, NKX3-1, NME1, NME2, YBX1, OLR1, PA2G4, PAEP, PRKN, PCBP2, SERPINF1, PFKFB4, PHB1, PITX2, PLAU, PMS2, PPP1CA, PPP2R1A, PPP2R2C, PTPA, PKN1, MAPK8,
MAP2K5, PRSS3, PSAP, PSMD9, PTGS2, RELB, RNASEL, S100A4, SAI1, SATB1, CCL2, SDC1, CXCL12, SHBG, SNAI2, SMARCE1, SPINK1, SSX2, STAT6, SYK, HNF1B, TERT, TFRC, TGM4, TGFBR2,
THOP1, TOP2A, TRIO, TTR, TWIST1, UBE2I, VEGFA, VEGFC, NSD2, TUSC3, GLRA3, SMC1A, PIP5K1A, SPARCL1, ULK1, AKR1C3, BECN1, ADAM15, ADAM9, IL18R1, SQSTM1, CACNA1G, HSPB3, PRC1, AURKB,
KLF4, CD163, LPXN, ATG5, GDF15, BCAR1, KLK4, HDAC6, LRPPRC, TRAP1, EBI3, FLOT1, ABCC4, CITED2, SEMA3A, DLC1, NDRG1, HOXB13, CAP1, ZNRD2, KHDRBS1, CXCR6, CTCF, DCTN6, DLL3,
GLIPR1, PRDM4, DKK1, KDM6B, SIRT3, COMMD3, SUZ12, NUP62, SPDEF, STEAP1, GNMT, FLVCR1, SENP1, UBIAD1, RMC1, BICRA, PCA3, SOST, TMED7, RDH11, RMDN1, SLC45A2, DCTN4, CDK12, PARP14,
ASPN, RMDN3, CAMK2N1, SAGE1, SYBU, DCAF6, PMEPA1, SLC12A9, PNPLA2, CHD8, SFMBT2, CXCL16, ELAC2, ARHGAP9, TRPM8, FSD1, MUL1, RNASEH2B, SRD5A3, PALB2, E2F8, CMIP, DIAPH3, PARP9, FSD1L,
REG4, KAT8, PROK1, HAVCR2, PYGO2, GLYATL1, CTCFL, RMDN2, DTX3L, DAB2IP, CBLL2, NEAT1, CAVIN1, LYPD5, TICAM2, LINC01194, MIRLET7B, MIR135A1, MIR206, MIR21, MIR23B, MIR29A, MIR34A, MIR34B, MIR96,
MIR151A, MIR338, PALM2AKAP2, MIR375, MIR409, LINC00273, NME1-NME2, SSX2B, PCAT18, MIR543, MIR1246, TMED7-TICAM2, TMX2-CTNND1, H3P23
